Phenotype: Abnormal atrioventricular conduction
Species: Homo sapiens
Database: Human Phenotype Ontology gene annotations
Description: An impairment of the electrical continuity between the atria and ventricles.
Identifier: HP:0005150
Parent terms: is a Cardiac conduction abnormality
Child terms with annotated genes: Atrioventricular block (97); Atrioventricular dissociation (1)

Genes with this phenotype in their diseases (8):
- LMNA (lamin A/C): Autosomal semi-dominant severe lipodystrophic laminopathy (ORPHA:280365, occasional); Heart-hand syndrome, Slovenian type (ORPHA:168796, very frequent)
- RNASEH1 (ribonuclease H1): Adult-onset chronic progressive external ophthalmoplegia with mitochondrial myopathy (ORPHA:329336, occasional)
- RRM2B (ribonucleotide reductase regulatory TP53 inducible subunit M2B): Adult-onset chronic progressive external ophthalmoplegia with mitochondrial myopathy (ORPHA:329336, occasional)
- SDHA (succinate dehydrogenase complex flavoprotein subunit A): Isolated succinate-CoQ reductase deficiency (ORPHA:3208, occasional)
- SDHAF1 (succinate dehydrogenase complex assembly factor 1): Isolated succinate-CoQ reductase deficiency (ORPHA:3208, occasional)
- SDHB (succinate dehydrogenase complex iron sulfur subunit B): Isolated succinate-CoQ reductase deficiency (ORPHA:3208, occasional)
- SDHD (succinate dehydrogenase complex subunit D): Isolated succinate-CoQ reductase deficiency (ORPHA:3208, occasional)
- TTR (transthyretin): ATTRV122I amyloidosis (ORPHA:85451, frequent)

Further genes annotated to more specific terms (94):
NPPA, SYNE1, ACTC1, MMP14, TMEM43, EMD, MYH6, CACNA1D, DTNA, TFR2, GABRA3, CACNA1S, GATA6, KCNJ8, SCN10A, SEMA3A, GJA5, PRKG2, GLA, GNB2, CACNA2D1, MT-CYB, CITED2, HCN4, GPD1L,
LARS2, PRKAG2, RANGRF, ABCC9, WSB2, PSEN1, MYPN, DES, PTPN11, KCNJ18, TTN, ALPK3, KCNE3, SLC4A3, AKAP9, MMP2, SCNN1A, AGXT, DOHH, CACNB2, KCNQ1, KCNK3, TBX20, SCN4B, LAMP2,
SYNE2, MT-ATP8, GPX4, MT-TL1, CTNNA3, CAPNS1, CACNA1C, TRPM4, MYBPC3, TBX5, KCNJ5, MYL4, ACTN2, SLMAP, SCN3B, TLL1, KCNJ2, SLC25A20, SCN2B, FLNC, KCND3, CDC45, FHL1, PKP2, GATA4,
SCN1B, POPDC1, CASQ2, DEF6, VEZF1, CALM1, NKX2-5, DMPK, POPDC2, GRIN1, ACADVL, CALM3, TRDN, CALM2, RYR2, SCN5A, KCNE5, KCNH2, PSEN2
